# BHLHE41 (basic helix-loop-helix family member e41)

Organism: Homo sapiens
Source: TransmiR v3, ChIP-seq

Level 1: binding at a predicted promoter (7):
hsa-mir-3124, hsa-mir-12122, hsa-mir-670, hsa-mir-3198-2, hsa-mir-6073, hsa-mir-632, hsa-mir-129-2

Level 2: binding at a promoter supported by high-throughput data (14):
- hsa-mir-4444-1
- hsa-mir-3121
- hsa-mir-30e
- hsa-let-7i
- hsa-mir-1289-1
- hsa-mir-586
- hsa-mir-4738
- hsa-mir-4727
- hsa-mir-5089
- hsa-mir-630
- hsa-mir-6751
- hsa-mir-30c-1
- hsa-mir-4657
- hsa-mir-6866
